GO term: detection of external stimulus
Species: Drosophila melanogaster
Database: Gene Ontology annotations
Description: The series of events in which an external stimulus is received by a cell and converted into a molecular signal.
Identifier: GO:0009581
Parent terms: is a response to external stimulus; is a detection of stimulus
Child terms with annotated genes: detection of light stimulus (59); detection of wounding (1); detection of temperature stimulus (12); detection of mechanical stimulus (18); detection of humidity (1)
Aspect: biological process
Evidence codes: IEA electronic annotation

Genes annotated directly (2):
- cac (cacophony): involved in, IEA
- Ca-alpha1D (Ca[2+]-channel protein alpha[[1]] subunit D): involved in, IEA

Further genes annotated to more specific terms (82):
Rh3, Pkd2, PIP5K59B, ninaE, Rh6, Gycalpha99B, pain, ppk26, Rh5, Inx3, Inx2, Cerk, cry, inaE, zpg, Gbeta76C, TrpA1, ninaD, iav, Fic, Rh4, rtp, Rh2, Gprk1, Inx7,
rdgA, nan, Fmr1, trpl, pinta, Tmc, Inx6, Rh7, Calx, brv1, Ggamma30A, stops, Cds, ppk19, Tmem63, Fkbp59, DCTN2-p50, subdued, Cam, inaD, shakB, wwk, ogre, ppk, norpA,
stj, ninaC, CG11426, nompC, hmw, Pzl, Pld, Piezo, laza, Galphaq, Trpgamma, rdgB, Pis, stmA, santa-maria, trp, rdgC, rpk, ninaB, Gr28b, brv2, Dscam1, inaC, CarT, Cib2,
Inx5, porin, Rab6, brv3, Sh, CG15515, Ncc69
